Organism: Mus musculus
Source: miEAA, miRWalk GO mature

microRNAs (36):
mmu-miR-124-3p mmu-miR-17-5p mmu-miR-7b-5p mmu-miR-297a-5p mmu-miR-150-5p mmu-miR-145a-5p mmu-miR-758-3p mmu-miR-340-5p mmu-miR-883a-5p mmu-miR-451a mmu-miR-29a-3p mmu-miR-19b-3p mmu-miR-301b-3p mmu-mir-29a mmu-miR-541-5p mmu-miR-335-5p mmu-miR-181a-5p mmu-miR-29b-3p mmu-miR-425-5p mmu-miR-30e-5p mmu-miR-206-3p mmu-miR-34b-5p mmu-miR-15a-5p mmu-miR-22-3p mmu-miR-96-5p
mmu-let-7b-5p mmu-miR-136-5p mmu-miR-9-5p mmu-miR-324-3p mmu-miR-26a-5p mmu-miR-1a-3p mmu-miR-149-5p mmu-miR-223-3p mmu-miR-24-3p mmu-miR-362-5p mmu-miR-190a-5p

microRNA set: GO0003779 actin binding
